# WSCD2

Organism: Homo sapiens
Source: miEAA, miRTarBase mature

microRNAs (21):
- hsa-miR-1267
- hsa-miR-329-3p
- hsa-miR-3611
- hsa-miR-362-3p
- hsa-miR-367-5p
- hsa-miR-3941
- hsa-miR-4496
- hsa-miR-4704-5p
- hsa-miR-485-3p
- hsa-miR-539-3p
- hsa-miR-570-3p
- hsa-miR-593-3p
- hsa-miR-603
- hsa-miR-6755-3p
- hsa-miR-6817-3p
- hsa-miR-6818-3p
- hsa-miR-6873-3p
- hsa-miR-6895-3p
- hsa-miR-7110-3p
- hsa-miR-758-3p
- hsa-miR-8485
